Organism: Homo sapiens
Source: DisGeNET, curated associations
Class: Neoplastic Process

Associated genes (9):
- BRAF (B-Raf proto-oncogene, serine/threonine kinase): score 0.40; CGI; 0 papers
- ERBB3 (erb-b2 receptor tyrosine kinase 3): score 0.40; CGI; 0 papers
- MUTYH (mutY DNA glycosylase): score 0.40; CGI; 0 papers
- PPARG (peroxisome proliferator activated receptor gamma): score 0.40; CGI; 0 papers
- SRC (SRC proto-oncogene, non-receptor tyrosine kinase): score 0.40; CGI; 0 papers
- PTPRJ (protein tyrosine phosphatase receptor type J): score 0.35; CGI; 0 papers
- RAD54B (RAD54 homolog B): score 0.32; CGI; 0 papers
- MAX (MYC associated transcriptional regulator X): score 0.31; CGI; 0 papers
- PTPN12 (protein tyrosine phosphatase non-receptor type 12): score 0.31; CGI; 0 papers

Disease: Colon Carcinoma
UMLS: C0699790
